# colon cancer

Organism: Mus musculus
Source: miEAA, MNDR mature

microRNAs (7):
- mmu-miR-494-3p
- mmu-miR-34c-5p
- mmu-miR-34a-3p
- mmu-miR-34b-5p
- mmu-miR-34a-5p
- mmu-miR-34b-3p
- mmu-miR-34c-3p
